Organism: Mus musculus
Source: miEAA, miRTarBase mature

microRNAs (3):
- mmu-miR-425-5p
- mmu-miR-7b-5p
- mmu-miR-34b-5p

microRNA set: Adrbk1
